tetrapyrrole metabolic process
Xenopus tropicalis, Gene Ontology annotations

The chemical reactions and pathways involving tetrapyrroles, natural pigments containing four pyrrole rings joined by one-carbon units linking position 2 of one pyrrole ring to position 5 of the next.

Identifier: GO:0033013
Synonyms: tetrapyrrole metabolism
Parent terms: is a metabolic process
Child terms with annotated genes: porphyrin-containing compound metabolic process (19); cobalamin metabolic process (3); tetrapyrrole biosynthetic process (15); tetrapyrrole catabolic process (3)
Aspect: biological process
Evidence codes: ISS sequence or structural similarity

Genes annotated directly (1):
- abcb6 (ATP binding cassette subfamily B member 6 (LAN blood group)): acts upstream of or within, ISS

Further genes annotated to more specific terms (21):
alad, alas1, alas2, atp5if1, blvra, cox10, cox15, cpox, fech, flvcr1, hmbs, hmox1, hmox2, mmab, mmachc, mmadhc, ppox, rsad1, tmem14c, urod, uros
